KEL (Homo sapiens): relations recorded in curated interaction databases

KEL interacts with ADIPOQ (IntAct/BioGRID) [PMID 32296183]; C3orf52 (IntAct/BioGRID) [PMID 32296183]; C5 (IntAct/BioGRID) [PMID 32296183]; CLDN19 (IntAct/BioGRID) [PMID 32296183]; CUL3 (IntAct/BioGRID) [PMID 21145461]; EDN1 (HPRD) [PMID 10438732]; EDN2 (HPRD) [PMID 10438732]; EDN3 (HPRD) [PMID 10438732]; EPB42 (IntAct) [PMID 23219802]; EWSR1 (IntAct/BioGRID/HPRD) [PMID 16189514]; FLOT1 (IntAct) [PMID 23219802]; FLOT2 (IntAct) [PMID 23219802]; FLVCR1 (BioGRID) [PMID 33961781]; PM20D2 (IntAct/BioGRID) [PMID 32296183]; PRKACA (IntAct) [PMID 32814053]; SELENOT (BioGRID) [PMID 33961781]; SERPINH1 (IntAct) [PMID 32814053]; SLC14A1 (IntAct) [PMID 23219802]; SLC16A10 (BioGRID) [PMID 33961781]; SLC2A1 (IntAct) [PMID 23219802]; SLC40A1 (IntAct) [PMID 23219802]; SLC4A1 (IntAct) [PMID 23219802]; STOM (IntAct) [PMID 23219802]; TGFBR2 (IntAct) [PMID 32814053]; TUBA1A (IntAct/BioGRID) [PMID 21900206].
KEL interacts with UBC (BioGRID) [PMID 23314748]; XK (HPRD) [PMID 10556484].